Transcription factor: EMX1 (empty spiracles homeobox 1)
Species: Homo sapiens
Database: ChEA3 tissue library, cervix
Content: genes co-expressed with the factor in samples of this tissue

Co-expressed genes (300):
RP11-295B17.6, ZNF587P1, ANK1, AACSP1, PLEKHH1, ITPRIP, TTC7A, URB1, EFCAB9, CYFIP2, CEP68, MCF2L, RP11-235P11.1, RPS16P5, SPATA31G1, FNDC9, SMLR1, RP5-1046G13.2, MTRNR2L11, OSBPL10, PI4K2A, RP11-397P13.6, PSMD10P1, CMIP, ALX4,
OLFM1, KRT8P29, TMC2, GOLGA2P4, SLC8A3, COX6B2, ADARB2, HTT, TBXT, GTF2IRD1, SPDYE2B, JADE2, MTUS2, RP11-109P14.8, COL9A3, ADGRG1, AC018442.1, VDAC2P1, NRDE2, ANKLE1, TRPC7, PRKCE, AK3P5, RP11-20L24.1, ERVW-1,
AC007559.1, RPTOR, PHKG1, ZC3H11D, DAZAP2P1, VSTM5, AC006077.4, UBE2CP3, GCNT7, OR2AE1, ANKLE2, LUZP2, GSTO2, PLCB4, CLK3, RPL12P49, SYNPO, CSTPP1, AFAP1, POU5F1P4, PLD4, FAM106DP, MED28P1, RP11-354B3.1, PCID2,
SCARA5, TCF7, DENND1A, RP11-173A8.2, CNTN2, RP11-462D18.2, RP11-749H20.3, CDHR5, ALPL, RP4-687K1.2, HTRA4, WWC1, NECTIN4-AS1, GS1-124K5.10, MKI67P1, AHNAK2, EXOC4, SLC9A5, ESRRG, RP5-1041C10.3, TPPP, COLEC11, PCDH17, RP1-168P16.3, AC010970.2,
CHGA, RPL36AP33, NDUFB10P1, SLC12A7, AC073657.1, KANK4, CDC50CP, QRFP, INF2, SLC27A1, RPL31P52, CFAP74, BNIPL, STKLD1, ATG12P2, YTHDF2P1, PLEKHG6, SLC7A11, SLCO1C1, TANC2, UBE2V2P4, RP11-172C16.5, CIT, RFKP2, RP11-639E23.1,
C9, RP11-553L6.3, MARK2P17, RCC2P8, SNED1, RP1-261D10.1, RP11-383B24.3, METRNL, SYF2P2, PSMD8P1, RP11-472E5.3, RP11-59D5__B.3, PRMT1P1, RP11-203I16.7, TMEM120B, AC016831.6, ZSCAN25, NXPE1, COP1P1, MYRF, TNKS, TNS2, CTC-303L1.1, RAPSN, RP11-391L3.5,
AC131263.1, CSNK1E, MTCYBP11, SLC23A1, COL25A1, VPS53, KLB, ACOT12, NEGR1, RPL7AP6, SEMA3A, RP11-294L11.1, GLIS3, KRT18P35, CLEC16A, SETDB1, RP11-201O14.2, OR5M14P, MROH3P, FAXDC2, GARIN2, RP11-539E17.3, KSR1, ZNF814, WNT4,
SZT2, SFRP5, TKTL2, IFNA5, CH17-124M20.1, RP11-430C7.2, AC010522.1, PRR13P4, DBIL5P2, ACTL7A, CTRB2, TEX101, HMGN1P6, BRD9, CELA2B, MAPT, H2BC21, AC016772.4, HNRNPA3P9, AC079305.5, SAMD11P1, RP11-49I11.2, PANK2, AL356289.1, OR55B1P,
KLHL35, LRRC71, RP11-274J15.2, TENM1, RABL2B, POMK, CBX5, AL132640.1, PHYKPL, ITIH2, DRD3, ATP6V1G1P4, FMNL1, RBMS2, CTA-313A17.5, TMEM190, RP11-46D6.4, TPRKBP1, URB2, IFNA13, CRB2, RP11-2G17.1, ARX, BICD1P1, RP4-713B5.2,
AC017028.1, RP11-392A14.9, CMKLR2, DNAH14, CTD-2233C11.3, MLNR, BPIFB5P, RP11-618M23.1, NXPE4, RP11-712L6.8, RP5-1099C19.2, MAP3K12, BRD4, ZPBP2, MINDY1, CAND2, HSPA8P3, OR5AU1, OVCH1, ALG1L13P, RP11-172F4.2, ANXA9, NPM1P49, GHSR, AC016831.3,
VPS4A, VTI1BP1, ITM2BP1, SCN3B, C10orf62, SMNDC1, PPARGC1B, AC009014.3, PIGPP2, RIMS1, ERGIC1, AKR1B15, CCDC73, TRAF2, IFNWP18, RP11-294J22.5, METTL25B, ARFGAP2, AC064836.3, WDR25, DENND2B, RP11-525G12.1, AIFM1P1, GADL1, C9orf50,
GP1BA, GABRR1, NPM1P19, AC012513.4, RP1-258N20.3, RABL2A, THEMIS3P, CDC42BPB, SHF, RP11-486O13.3, PDE12, ADAMTSL4, RP11-769N21.2, TGM6, RPSAP67, CTD-2105E13.6, SEC24A, FHL2, PACS2, RP11-17E4.1, H2BC14, RP11-739N20.3, FCRL5, MCL1, GS1-259H13.7
